# sex-1 (Steroid hormone receptor family member cnr14) (part 1 of 3)

Organism: Caenorhabditis elegans
Source: TF2DNA, genes with a predicted binding site upstream

Predicted targets (7275):
C17A2.7 fbxb-78 F42G4.2 C44C10.10 F59B2.15 F32D8.15 F45G2.8 sqv-8 F58F12.2 M163.7 srh-208 srh-279 C08E8.5 srbc-62 alfa-1 rbm-5 tkr-1 kin-26 F10G7.9 srlf-28 nlp-9 C27F2.7 plp-2 sst-20 mcm-3AP
Y66D12A.24 ZK686.6 pup-3 ZK1225.2 nmy-3 F22B8.7 C04G6.13 F18A11.5 nspa-2 ints-9 F41H8.1 gcy-23 ZK39.10 Y110A2AL.6 ZK899.3 nspb-7 clec-170 ins-17 F28H1.4 Y73B6BL.28 Y39F10A.2 F44E5.3 htas-1 str-168 K05F1.6
K02C4.2 bli-6 ZC443.2 fkh-6 ced-5 mir-8199 ddx-35 srz-29 srx-85 F31B9.2 ssp-16 F41E7.9 nob-1 acr-6 F16A11.1 cyp-29A2 Y54E2A.7 C34H4.2 srx-108 T11B7.2 F25H9.7 F01D4.5 fbxc-30 F29C6.1 F23B12.7
zhit-2 F54F7.10 T25D3.3 qns-1 clec-265 ctps-1 fbxb-114 ttbk-4 Y65B4BL.3 cdk-4 tnt-2 unc-25 srh-233 acs-17 ZC178.1 cept-1 R03H10.1 fbxa-213 smrn-1 ccf-1 F38B6.3 nssp-91 Y71F9B.9 K02D3.2 F40G9.5
C35D6.3 fip-2 T07A9.12 F58D5.5 sqv-3 pkal-1 F46F11.1 K04G2.4 C24A11.1 T24A6.7 K09C6.1 bcat-1 F44G4.7 F42A10.6 F10E7.11 trx-3 C06H5.11 F43G6.10 bckd-1A K08E7.5 ZK1010.8 ipmk-1 mfsd-8.1 H39E20.1 dpf-5
str-263 glo-3 H08M01.1 C49G7.12 cki-2 glf-1 C09G9.1 C06E1.11 Y47G6A.31 btb-5 col-139 F17E9.2 gtnt-12 smc-6 pacs-1 Y111B2A.21 srxa-15 otpl-1 nstp-2 col-181 let-858 F09C6.15 ptc-2 C34F11.1 lag-2
ptr-23 F56A4.6 mgl-3 F12E12.12 clec-85 str-240 oac-53 glr-10 nhr-212 citk-1 R02C2.1 ccpp-1 ostd-1 ifta-1 nhr-38 hsd-3 C45H4.18 dxbp-1 mlc-4 rabr-1 nlp-88 tgt-1 rbm-3.2 dph-7 T19D2.3
ctl-3 nhr-96 srlf-2 T02G6.7 blos-1 myo-1 arrd-15 lgc-11 ttr-17 C54C8.4 egl-44 Y106G6D.1 W09B7.3 C01G10.9 C05G5.5 M03E7.1 B0563.18 T06D4.1 lelo-4 H38K22.7 T11G6.5 F56D5.2 aprt-1 F37C4.5 zipt-2.1
K08E3.2 Y46G5A.23 srd-33 ssp-32 C38C10.3 F26C11.1 F38H4.4 rgef-1 ddo-2 moc-5 ZC487.3 acr-19 vha-1 H06I04.6 T24D8.6 ran-3 C25A11.10 K03D3.14 srd-28 R05D3.12 lat-2 D1022.9 str-166 sri-17 cki-1
cest-17 srx-117 K07E8.7 T20B12.7 F25H2.3 ZK688.11 C15C6.3 mdt-4 gex-5 his-34 elf-1 glr-7 E01G6.1 srd-58 let-4 F49E8.7 srw-85 B0001.7 Y41E3.6 chd-3 W02D9.6 tni-1 clec-124 C01G10.17 gcy-5
T13F2.2 max-1 rsp-6 C05C8.7 iars-1 sri-4 F44A2.7 T10B10.4 Y105C5A.1269 T28H11.7 C03B1.9 Y8A9A.2 F10G7.10 spp-3 F36D3.5 C03F11.2 Y66D12A.13 aos-1 lgc-58 T24E12.13 T22B2.5 srw-141 T20D4.13 K09E2.2 picd-1
T28A11.6 Y73E7A.8 rps-25 B0554.4 ncx-9 Y6E2A.5 sgt-1 Y32H12A.7 F19D8.2 clec-185 ZC404.16 cox-7C F44D12.19 C23G10.2 gldi-8 Y105C5A.10 ZK637.4 aakg-5 henn-1 str-185 txt-9 sri-13 Y71A12C.2 mtig-1 lido-17
pst-1 dlk-1 Y87G2A.16 sri-26 thn-6 fbxc-31 F23F12.3 F20D6.6 F53G12.13 T15B7.14 nssp-71 Y48A6B.3 smg-2 C55C3.1 F35B12.10 mrpl-58 clec-129 Y67A10A.11 rpb-2 F19G12.2 ifb-1 Y55B1AL.1 srr-9 srh-68 Y106G6D.2
nhx-2 Y82E9BR.20 Y110A2AL.1 aagr-1 F36H2.5 Y113G7A.13 str-151 col-84 C26D10.6 T28A8.2 F49F1.11 K10C2.7 dnj-5 nspe-6 atl-1 rpn-6.2 W06G6.11 nhr-270 F56A8.3 sra-8 F15A4.10 F59B1.8 sru-20 usp-3 C15C6.2
lhpp-1 Y59H11AM.4 F12F6.1 Y14H12B.2 M03C11.9 nhr-144 txdc-12.2 Y47H10A.2 C04H5.1 str-77 C31G12.3 nhr-252 W10C6.2 ZC132.3 srb-18 F52B11.2 T22C1.5 dyci-1 C56G2.5 F32H2.8 nhr-69 E02C12.11 msi-1 F56A4.2 ZK1320.7
M01F1.8 F57G4.10 Y67D8B.3 wht-2 lam-3 EGAP1.1 F25B4.8 F53F4.16 F39F10.5 sulp-3 srh-274 fbn-1 Y53G8B.1 Y39G8B.7 pash-1 C28A5.6 fbxb-16 C54F6.5 msp-50 sre-7 nspd-5 gtnt-40 F32D1.3 nhr-233 cutl-23
C02B10.6 acox-1.4 best-21 W05B10.3 T10E9.6 oac-51 R06C1.4 noah-1 F20C5.5 ccz-1 gss-1 F11G11.4 ntr-2 srt-70 adr-2 Y43F8B.25 dnj-7 grld-1 srsx-7 aars-1 crh-1 spe-6 ZK250.2 tba-4 nlp-69
ZK783.5 Y55F3C.13 abu-4 T12B5.14 mpz-1 lem-4 dmd-3 set-15 F59H6.14 zip-5 gcy-4 ire-1 F23H12.5 K12B6.6 elt-4 sra-39 Y105C5A.1285 Y75B12B.3 clec-178 msp-76 K12H6.8 fbxa-99 clec-88 ZK54.3 F38H4.6
ZC239.6 mtl-1 rpl-37A F39G3.3 F31A3.5 flp-10 sdz-27 egl-23 dod-22 pap-2 Y54G2A.26 tbc-10 gtnt-3 snpc-1.2 ani-3 H31B20.2 clc-28 mth-1 Y55F3AR.2 Y105C5A.12 ZK1193.3 F25F8.1 E02H9.6 srt-63 F26H11.4
Y43F8C.11 W04H10.5 str-99 C47F8.1 C16A3.2 ttr-33 ZC449.1 F26E4.2 ZK1067.4 tbb-2 rgs-4 Y116A8C.463 zmp-4 lin-41 sygl-1 T16G12.4 Y66C5A.2 T05F1.9 srtx-1 pole-2 M199.9 pgs-1 C14H10.2 lpd-5 fipr-25
C42C1.8 srh-248 mihp-2 nlp-17 K09C4.2 T21C9.6 nhr-274 ZK596.2 C14B4.2 Y52D5A.2 CC8.2 C09D4.6 acsd-1 cbl-1 C17E4.11 C05E11.6 btb-21 W01A11.7 Y51B9A.5 D1054.8 inx-8 cht-6 F20D1.3 F35D11.4 unc-34
gda-2 cku-70 sex-1 dnj-15 F32H5.4 str-164 Y52B11A.20 T24E12.1 nhr-7 lig-4 klc-2 K05F6.4 W04G5.16 twk-49 F32H5.1 F42A6.6 fbxb-91 F56D5.5 ttr-50 srt-16 sra-17 sop-2 hsp-12.3 fbxc-38 T20D4.11
osm-8 cdc-48.2 hbl-1 paqr-1 plc-2 bbs-8 thn-3 spi-4 srg-69 hpr-17 rpl-12 Y54G2A.40 C05B5.1 nhr-164 F27B3.5 uda-1 F26A3.7 oac-11 col-103 twk-18 Y51H4A.935 T10G3.8 F57A8.1 F53H4.3 T16G1.9
eipr-1 C06C3.4 T25B9.5 fbxa-138 T25F10.3 Y59E9AR.1 F49H12.4 rpn-13 Y116A8C.38 fbxb-8 nlp-47 col-45 K02D10.8 C54G4.2 ent-2 F26D2.10 C44H9.5 ugt-53 smf-3 ins-33 unc-129 ceh-7 spo-11 Y54G2A.19 him-10
F42A10.7 F45D3.2 col-104 arrd-28 npp-21 sru-19 pnpt-1 yap-1 ZC84.6 srh-235 srab-4 C03D6.1 zyg-8 tsp-21 soem-1 mdh-2 pqn-2 Y34B4A.10 pqn-59 str-207 tebp-2 Y39B6A.1 Y56A3A.22 M163.1 Y53G8AM.6
inx-20 math-47 ZK662.6 slc-36.2 F59B1.6 cal-3 set-17 srh-255 rps-9 tag-342 strl-1 F33H12.1 M151.1 Y53F4B.23 set-20 F01G12.1 T25E12.14 B0001.4 cutl-14 H34I24.1 metl-13 B0464.9 atf-6 cutl-22 scp-1
C07A9.5 tag-191 K11H12.3 ugt-31 best-14 K07F5.15 T04C12.11 faah-3 fbxa-69 ceh-99 flp-21 pdfr-1 wdr-5.2 ZK994.6 Y19D10A.8 smim-14 oac-17 ceh-1 F07B7.14 mrps-27 pfas-1 eef-1G C06G4.4 Y71H2AM.20 msp-142
srd-65 oac-43 F41G3.19 T27A3.8 gpx-7 tag-164 cbpl-1 T19H12.3 cyp-13A1 pes-5 ZC581.9 nlp-23 F46A8.6 atic-1 K10G4.15 R09H3.2 nhr-137 K06A9.2 fipr-23 nhr-267 rps-19 H37A05.2 Y49F6B.13 F35C12.3 arrd-17
T05A7.1 pdl-1 F46F5.13 F46B6.10 pfs-2 21ur-14670 fbxa-181 K08E5.1 Y81G3A.6 srlf-7 mut-15 C18D11.9 sra-25 B0034.1 C02B8.7 C36F7.5 fat-3 ins-4 unc-6 vha-5 mpz-6 hmbx-1 him-14 F07G11.2 zig-7
aqp-3 pbs-7 F48A9.1 fbxc-43 col-85 F13A2.10 M02D8.3 F07C4.10 C28C12.11 sqst-3 B0207.7 B0244.11 F41F3.1 pyk-1 ztf-17 fbxa-116 dpy-9 atz-1 syx-4 srh-83 ZC477.10 mre-11 flp-14 F42G4.7 cyp-14A4
gspd-1 skpo-3 Y5H2A.1 srw-14 pmp-3 algn-11 srj-4 ZC412.9 Y43F8B.7 tmem-135 saeg-2 srj-26 nlp-14 T10B11.5 tpst-1 glb-22 gbh-2 nhr-214 gpcp-2 ddo-1 lmtr-3 Y51H7C.3 T04D1.2 kqt-1 Y71F9AL.9
nhr-222 nhr-216 cri-2 dpy-2 Y71F9AL.12 bbs-9 C09E7.6 T28D6.4 spr-1 K04F1.1 F27E5.7 nssp-67 Y39F10C.3 W08F4.3 W04G5.3 seb-3 F59A6.12 K08D10.9 acbp-8 T02H6.9 C54E10.8 F59B1.4 peli-1 C49C8.2 R106.5
ZK858.8 spp-24 otub-2 Y75B8A.34 lev-10 clec-191 cic-1 R07C12.2 icap-1 F40A3.4 srt-11 clec-182 F55B11.2 K12H6.9 Y39B6A.69 E02H9.2 hpo-29 nhr-281 C33D9.3 F36A2.10 vacl-14 sart-3 ZK1248.11 rpoa-2 kcmf-1
F59E11.2 F15E6.3 egl-38 C17D12.3 C25H3.8 M05D6.9 F02H6.3 B0238.9 cgef-1 myrf-2 ZK285.2 sas-5 nmt-1 cle-1 srh-89 C07G1.7 kup-1 snfc-5 F58A6.5 arrd-12 icmt-1 F47G9.6 cyp-33C5 rplp-0 cnt-2
chk-2 M57.3 ssp-9 cab-1 T09F5.20 T23G11.4 lgc-19 lron-1 lov-1 Y51H7C.12 fbxa-88 nhr-64 clec-169 K04H8.2 Y45G12C.11 F17C11.13 aqp-4 tofu-4 sams-4 srab-8 sups-1 vmo-1 C14C10.2 his-41 ZC518.4
M04C9.2 T13F2.4 K02E11.10 nspg-10 C49F5.6 rpl-8 F54D12.8 H12I19.115 xtr-2 R09A8.5 F36F2.2 rpa-1 Y46H3A.4 hrg-11.4 ZK84.2 acd-3 H37A05.4 chtl-1 F19B10.2 hpo-26 F36H9.4 rlbp-1 dhp-2 mam-8 taf-10
K03H9.1 F35H8.2 nkcc-1 slmp-1 AH10.2 lam-1 C07C7.1 dhhc-2 F13B9.2 F46B6.13 klf-2 irk-1 T08G5.9 W04B5.3 cah-3 H05L14.1 srh-125 T23B3.5 npr-39 srw-60 nhr-19 F27D4.8 smu-2 ZK418.11 Y82E9BR.2
ZC13.10 adal-1 C50F2.5 clc-3 F07E5.7 Y55B1AR.3 Y19D10B.6 ccnk-1 cbs-1 ZC443.7 ins-38 F54D12.10 dhs-19 C33A12.19 dop-2 srv-10 H12D21.2 hlh-33 lgc-35 T26H8.4 wago-5 C05B5.5 C02G6.3 K10C2.2 sma-1
pigq-1 M163.11 C14B9.3 F33H2.3 col-19 bltp-2 hsp-1 rga-2 col-61 str-243 ZK287.4 egg-4 ubq-2 fpn-1.2 tmem-208 F22D6.8 C17C3.15 acr-21 sru-16 sod-3 nra-2 iscu-1 cah-6 sdz-28 spl-3
eor-2 T03E6.8 ZK418.7 B0464.6 spl-2 ept-1 nola-3 clec-3 daf-4 nhr-21 rike-1 sru-13 grsp-3 pkc-2 dhs-15 gfi-2 mpk-1 srg-30 F54C1.8 K02H11.9 ZK863.1 pals-11 F47B3.5 F59F5.7 F49H6.12
clpf-1 lin-18 msp-49 tsct-1 K07G5.4 T12G3.4 F41D3.8 nhr-205 C17D12.9 W05H9.2 php-3 M117.1 gcy-12 BE10.5 nhr-165 dhs-24 pqn-87 rps-18 Y45G12B.2 K06H7.2 B0336.13 tlk-1 rbm-3.1 fbxc-52 F43C11.5
abi-1 E03G2.1 ZK112.3 F32H2.6 mgl-1 daf-14 W03D8.9 F19G12.1 clc-20 srt-43 fip-5 srw-108 Y57G11C.5 srx-45 F56A11.6 ulp-4 srh-237 sdz-8 H12I19.116 F32D8.12 srx-38 T09B9.1 lad-2 Y39G8B.1 ser-6
his-35 fkb-1 gen-1 srw-20 F35E8.6 str-41 ifbp-1 orai-1 memb-2 spig-14 T23G7.3 acds-10 Y51A2D.8 B0524.4 F46C3.7 math-6 T13C5.10 F53G12.8 ncx-6 str-187 cbs-2 puf-12 F48A11.2 msd-3 cyp-34A10
Y119C1B.3 C03G5.14 phaf-1 ptc-1 Y110A2AL.9 hst-3.1 tbc-13 Y48G1A.1 bra-1 znf-474 clec-258 manf-1 M153.5 gpn-1 F40G9.8 sru-39 fbxl-4 sgo-1 E03H12.7 hsp-16.41 mrpl-47 prx-1 suca-1 sri-29 T06G6.3
grl-21 ssp-10 ZK652.8 F54D5.23 H17B01.2 aly-3 cgt-3 C29E4.13 C10E2.1 C14C11.7 ptr-22 acer-1 sre-9 F53C3.7 flr-4 Y38C1AA.1 spch-1 ptpn-22 oac-20 clec-211 C16A11.2 Y53F4B.51 srz-14 dph-2 srx-86
Y94H6A.7 mog-2 W04H10.6 emc-5 frm-5.1 clec-218 F32D8.5 cest-29 F22E5.17 fbxa-118 scrm-6 K09A9.6 pas-7 C38H2.2 Y41E3.18 F55H12.4 lap-2 sdz-26 lst-5 T28C6.11 F16H6.10 sym-4 trxr-2 K08E7.8 sec-22
aqp-5 dhs-6 epic-3 B0207.10 C17F4.3 F13C5.1 miz-1 npr-36 K05C4.8 gst-32 C17B7.12 glb-10 T10G3.1 F40A3.1 srbc-82 mutd-1 F09G8.10 Y49E10.16 F40G12.11 spig-9 R09E10.6 elpc-2 ZK1127.12 EEED8.3 sars-2
Y65B4A.7 T28B8.1 idpp-16 C48B4.13 R07E5.17 F15B10.3 gcc-2 R02F2.5 F20B6.5 PDB1.1 igdb-1 nspg-11 sre-43 R07E5.5 jmjd-3.2 cox-15 ZC395.5 C26D10.3 ptp-3 Y38E10A.17 pitr-3 bah-1 K08B12.1 igcm-1 sdz-7
slc-9B.1 T07H3.7 Y106G6D.8 dohh-1 F57H12.5 pri-2 F08G12.5 F59B10.5 ZC581.10 EEED8.2 sre-44 F41H10.5 gtnt-54 Y50E8A.2 his-71 T28C6.10 K08B4.5 H10D18.5 F17C8.9 sdz-5 nlp-67 plc-3 srh-16 srbc-8 spp-22
W04A8.2 misc-1 nhr-138 C45G9.2 pud-2.1 maoc-1 Y40B10A.9 M7.8 Y51H7C.13 trr-1 D2007.2 ugt-49 itr-1 ngp-1 ufl-1 srw-95 dmd-6 F48E8.2 srd-30 cka-2 fmo-4 ppgn-1 spe-4 dyf-2 acs-13
C14E2.11 npr-20 F34H10.1 dod-20 stau-1 hrpf-1 taf-6.2 F23F1.10 ZC302.3 F44D12.2 B0513.4 gpa-16 gly-18 cgt-1 coa-4 lin-15A B0304.2 Y25C1A.6 uaf-2 elpc-4 C16B8.3 F29F11.20 utx-1 F13D11.4 ZK813.2
clec-11 C01G6.3 Y41E3.19 gyg-2 srx-116 math-46 sulp-2 srh-56 ubc-21 ubxn-5 cup-16 blmp-1 clec-204 srh-185 fipr-22 nhr-215 srv-29 F01F1.3 asns-1 K07F5.6 snx-14 trpp-5 C13B7.6 pdxk-1 pah-1
F28F5.4 tag-120 C33F10.12 elt-3 Y17D7C.6 cyn-13 Y71A12B.15 nspa-4 cox-6C irld-6 npr-35 D1081.11 Y22D7AL.3 ndua-12 D2030.2 nap-1 Y71H2AM.1 slc-25A37 fbxb-101 mrp-2 npr-31 C35B1.4 btb-19 F49H6.8 fbxa-143
srv-26 add-1 cyn-9 C26F1.1 mdt-19 R05D3.6 cyn-17 glb-8 Y39G8B.9 inx-11 srx-20 Y105E8A.24 sod-5 F11D11.21 C31H5.7 ttr-53 xbp-1 srab-1 D1081.3 kin-34 T22G5.3 pugs-4 F41C3.2 C14E2.3 nhr-102
vha-8 T11G6.4 spe-12 mup-4 set-21 T05F1.2 ptc-3 mdh-1 Y48G1C.6 sorf-2 H03E18.1 mpst-1 F15D3.4 arle-14 C54D10.3 scrm-1 C23F12.4 sto-6 attf-6 Y105E8A.14 paml-2 pqbp-1.2 apm-3 nspd-9 hrg-11.3
math-3 hrpf-2 K10H10.7 clec-123 Y49G5B.1 ilys-3 cec-10 T25B6.1 ZC455.1 C46C2.2 catp-6 F59F5.5 F31B9.3 F14H3.6 T04A11.5 F23D12.11 htp-2 F53B3.5 T12A7.9 srw-87 K04C2.3 gasr-8 rbf-1 col-72 gst-5
F19G12.8 col-144 uba-1 C33C12.10 his-19 R10E4.1 clec-57 tyms-1 ugt-37 R07A4.4 asp-8 wht-3 abt-1 dnj-30 pugs-2 R11D1.13 fbxa-92 Y73F8A.13 met-1 chs-1 F35B3.7 lit-1 Y57A10A.7 pals-13 M60.6
rbr-2 F54B11.11 lgc-32 srh-165 rps-23 K01D12.8 pugs-11 Y73B6BL.23 K11E8.7 F58D12.3 T26C11.3 set-13 sup-26 T06H11.2 dsl-3 dot-1.5 cpf-2 T15D6.8 far-5 C54D10.5 Y65A5A.1 kars-1 C34D1.4 K08H2.3 arrd-25
ent-7 lmd-3 mrps-18B M01H9.2 pigc-1 bca-2 egc-1 T12E12.6 rpl-36A srw-39 fbxb-84 C28G1.6 F58A4.2 unc-15 nas-6 K01A2.4 W01A8.2 kbp-4 F36H1.11 F11D11.6 fmo-5 skr-9 pmk-3 cest-35.2 let-60
Y105E8A.20 pigw-1 F15H10.7 F45D11.1 athp-3 C46C11.4 mca-1 fbxa-82 Y71H2B.5 C12D5.4 F11E6.11 C34C12.8 cul-6 F35E12.10 anc-1 K07H8.12 hmg-1.2 ugt-60 F59A6.2 str-198 glct-1 C27C7.7 T10E9.5 Y67H2A.2 fkb-2
hpo-36 srw-16 T19B10.2 K10G6.9 npp-22 oac-21 D1007.3 par-3 Y53F4B.10 F54F11.1 col-54 mltn-2 F21F3.7 C45B2.8 tag-353 W04B5.6 fbxb-9 nhr-99 pho-10 M05B5.1 Y105C5A.24 gck-4 T22B7.4 H05O09.3 W03B1.1
fat-7 D1005.5 phat-8 sre-13 ttr-8 ZK783.3 F35H12.7 ugt-11 mihp-1 R53.8 ttll-12 cdh-12 swt-2 acbp-7 C53D6.11 pbs-5 egrh-3 gld-4 Y40B1B.7 C30F12.5 rpl-10a srh-67 C24H11.1 W02D7.5 phf-10
srx-89 C14F11.7 rpi-1 egl-5 F39F10.3 K08F4.5 nhr-3 adr-1 F28A10.10 efn-3 K03B4.6 C47E12.13 ttn-1 B0261.8 srsx-5 C47A4.5 fbxa-14 ptr-9 pgm-3 gcsh-2 tbc-9 K02E11.6 nhr-18 kat-1 cal-7
fbxa-164 lhfp-4 algn-8 mec-14 H05L14.2 dpy-1 fbxb-20 rege-1 unk-1 Y48C3A.5 che-3 T20D4.3 etr-1 Y54E10A.11 T19D12.10 mlt-7 abch-1 srg-8 sbp-1 F16G10.8 gcy-8 spe-10 Y41C4A.12 ZC373.3 ilys-2
F23A7.5 fbxb-17 C48B4.11 C06C6.8 W02D7.11 zig-4 fbxa-23 nhr-251 nssp-39 unc-82 aex-5 Y82E9BR.10 T26C12.2 osm-5 T10C6.7 Y37E11AM.3 srh-231 C14A6.7 pat-9 T06E6.10 F47D12.7 faxc-1 F32H2.12 sphk-1 gld-1
F54F7.6 R05G6.9 sra-22 str-163 srsx-32 nhr-103 gpd-4 lir-1 bcas-2 B0457.6 srx-111 clec-202 dyf-18 msp-40 pgk-1 Y97E10AR.1 frpr-8 Y14H12A.1 C25F6.6 let-711 div-1 Y105C5A.1273 C07A12.18 F15B9.11 unc-83
F45F2.11 C12D12.3 F49F1.10 acr-17 snt-3 nlp-58 scl-5 far-1 sshk-1 Y71F9AL.1 pry-1 cdk-9 set-33 Y69H2.15 dnj-1 T01B7.5 Y54G2A.11 acl-5 npax-1 wdr-4 bud-13 ora-1 vps-13D T02H6.3 unc-87
F36H1.12 math-44 immt-2 gst-29 F54B8.1 F09E10.5 F52E1.14 F47G4.5 srt-49 clec-143 K01A12.4 sru-31 grd-1 nhr-201 str-83 ZK484.7 ldh-1 mboa-7 txt-10 btb-7 F54B8.4 C02F12.9 R144.13 srz-85 srd-55
dec-7 F46B6.6 cpna-2 Y62E10A.19 T08B2.12 C16D9.9 nhr-68 nhr-197 cTel3X.1 lsm-3 ZK1236.1 T08B2.15 agxt-1 sri-10 ins-18 dmd-10 T08D10.3 sec-12 C46E10.3 pygo-1 C18H9.5 lmd-4 nhr-196 K08F9.3 gur-4
aagr-4 pbo-4 fbxb-36 tnt-3 C55A6.12 clec-208 cox-17 unc-103 C55H1.1 C44C10.12 C46A5.1 K10D11.2 ref-2 pals-20 cpt-4 F18E3.12 pde-12 nasp-2 rpl-6 cTel55X.1 nhr-139 nhr-220 F13D12.5 srw-13 Y69A2AR.12
srh-2 F36D4.7 tax-6 gtnt-52 K03B8.14 sago-2 scd-1 C08E8.4 srd-59 Y57A10C.9 gldc-1 Y7A5A.13 anmt-1 ssq-2 nhr-266 M162.7 csr-1 ZK973.4 F35D2.1 C48B4.6 F23D12.3 Y45G12C.10 sra-21 K08H10.10 ptp-1
Y17D7C.2 sre-39 cut-4 C10G8.4 ain-1 ztf-2 T12G3.2 ZK105.6 glct-6 T02G5.4 ethe-1 nlp-29 sre-32 ZK1240.4 msrp-3 nhr-211 str-139 pgam-5 T05C12.8 T19H5.4 cep-1 let-653 F56A4.4 gbh-1 srh-40
nrde-4 C03B1.6 F20B6.6 R10E4.7 B0416.4 prom-1 Y39D8A.1 F14B8.6 mtk-1 tbx-42 tag-344 T19D12.9 cest-1.2 nsun-5 tba-7 Y52B11A.4 col-167 bro-1 clec-229 srh-290 F16B12.7 F59A1.12 F38G1.3 F55F1.2 ins-5
clec-238 lurp-1 smg-9 exo-3 sec-23 cysl-4 M01G12.6 ceh-83 haly-1 F21A9.2 F17H10.1 sas-4 tpst-2 D1025.10 fbxb-13 tra-1 sams-5 shc-1 Y34D9A.7 spp-25 K01D12.15 F38H4.16 spp-21 gldi-11 R04E5.8
F54F12.2 ugt-55 tars-1 dgs-1 arrd-22 nfya-2 fbxc-42 F58F9.3 daz-1 F31E3.12 asd-1 alh-13 gtnt-42 R05G6.10 F41C3.1 bath-42 F35C11.2 EEED8.13 C25G4.3 F53E10.1 srw-124 C45G9.10 srv-31 srlf-26 magi-1
lido-7 egl-18 C17E7.13 T20F7.5 C08G5.3 pcf-11 taf-7.1 C42C1.12 F48G7.4 H14A12.3 C35E7.5 taco-1 T08D2.4 sbds-1 timm-17B.1 ify-1 srd-70 C04F12.7 F36H9.8 cas-2 Y67D2.5 nhr-109 Y48G8AR.2 Y41E3.7 lips-5
Y39E4B.6 B0395.3 Y54G9A.9 pll-1 F35D11.1 tmem-189 cpin-1 ZC196.4 Y52B11A.10 hxk-2 ssu-2 C08F1.10 F28H6.4 nhr-155 irld-62 ZK177.3 amt-2 VC5.2 srbc-5 pqn-48 erp-44.3 F56H9.6 T05F1.4 col-115 sre-29
Y32H12A.6 lin-22 T12A7.2 C18D4.4 Y43F8B.23 clik-1 cyn-7 srsx-21 nlp-31 Y38E10A.8 C45E5.3 flh-2 acdh-4 tln-1 F40H6.2 Y37H2A.7 K09F6.11 T07A5.7 nhr-156 F13D2.1 Y11D7A.8 Y4C6A.3 pyc-1 pugs-9 Y10G11A.1
str-220 gas-1 mdmh-35 snap-29 got-2.1 str-37 dpy-13 Y102A5C.40 best-2 M02B1.4 C06H5.12 K09D9.1 srv-8 Y52B11A.19 K01D12.7 srg-67 F57F4.1 ZK1321.4 T03F1.11 C13F10.6 dhs-16 C54F6.16 C06G1.5 puf-7 nhr-114
F16F9.4 soap-1 gip-1 ZK563.2 K05C4.9 ins-8 bmk-1 sto-3 Y82E9BR.6 ceh-82 W06D11.2 dlc-6 F56C4.1 Y48E1B.8 W06D4.3 ZC190.2 F36H12.13 psf-1 srlf-27 C54F6.18 chtb-2 C50D2.2 M01E5.4 ttr-28 dpr-1
F53F4.2 ifa-4 F16G10.6 str-38 pcp-5 rpn-5 cof-2 K10D11.4 srh-169 xxxp-1 grdn-1 twk-48 C17B7.8 dat-1 F29A7.4 W10G11.1 pir-2 K04C1.2 F08A8.8 cex-2 ego-1 srsy-1 C17B7.3 scl-8 oac-23
lias-1 lge-1 glna-3 Y39A3CL.7 F52D10.6 F18C5.5 mom-5 srg-68 icd-1 F22G12.8 Y39G8C.2 twk-17 mter-4 F15G9.2 T13C5.3 clc-33 H28G03.2 gtf-2F1 nlp-26 K03H6.5 C32D5.10 rpl-11.2 F31D4.8 spv-1 srxa-5
tbx-36 Y53C12B.7 F47E1.4 irld-32 haf-4 unc-31 rps-17 Y16B4A.2 col-113 cfim-1 cdk-12 T22B3.3 ins-10 C06E1.7 srh-102 F54H5.3 gldi-5 rpom-1 T19H12.2 fbxa-61 F54A3.5 fbxa-141 ptr-21 F54D12.4 ssr-2
C04F5.8 ags-3 sri-65 rpl-32 his-7 cest-27 syx-6 ccdc-47 dars-1 klf-3 C54E10.1 C33G3.5 atf-8 pho-4 ZK899.1 K06H6.5 madf-3 Y32H12A.1 Y43C5A.3 F59A3.10 M03E7.2 cfz-2 fipr-1 srh-79 E02H4.8
F55H12.2 F07C3.9 acs-21 lin-1 crml-1 F35C11.3 cpl-1 his-11 irld-37 his-38 csq-1 ztf-25 F58F6.3 Y60C6A.1 C37C3.10 F59E11.5 K09C4.4 C47E12.2 F14F3.4 Y105C5B.17 C04A11.1 F09E5.7 zmp-5 sri-9 srg-10
ZC513.2 W08D2.11 Y43F8C.3 bud-31 unc-11 nlp-13 Y32G9A.12 R160.3 ssq-3 comt-4 F10D2.12 seld-1 lec-12 fbxb-119 C05E4.15 T12F5.2 sqv-7 F42H10.6 ZK688.7 zmp-6 let-526 srh-269 ZK1055.3 his-61 ZK154.4
fut-3 ampd-1 Y6G8.6 F10D7.4 mdt-10 T08G11.3 Y59E9AR.9 moe-3 lido-15 str-119 C50C3.1 grsp-4 pup-2 git-1 M7.12 F55G1.7 pdtf-1 C30F12.2 F08G5.3 tsp-11 Y57G11C.18 hlh-6 csb-1 T23G11.10 F40F4.7
fbxa-210 kgb-1 C33B4.5 pqn-29 srbc-56 F32A11.1 ZK697.14 C03G6.6 srlf-4 F35D11.3 pugs-5 tfg-1 pud-1.1 nhr-62 B0041.1 T05H4.4 ceh-54 trap-1 C01G5.4 sri-14 C42C1.9 W03G11.2 cho-1 tmem-39 row-1
fmil-1 cdc-50.B fbxa-17 clec-179 C47A10.12 fbxb-117 C02B8.1 F09E10.7 F59A3.7 gsto-2 C03B1.14 glb-30 C35D10.3 C56G7.2 F47D2.11 Y66A7A.9 F15D3.9 cye-1 exoc-7 Y55F3BR.6 zfp-2 cra-1 his-21 cpn-3 ZK813.6
grl-9 srxa-6 Y11D7A.19 ddx-52 Y59A8B.8 pals-32 gst-1 srb-5 C53C7.3 otub-1 F22F1.2 clc-1 F32D8.14 mig-39 ubc-8 dbd-17 srg-1 F28G4.4 fbxb-93 mig-32 srsx-34 clec-242 M01B12.4 R11E3.1 H32K16.2
W04E12.2 Y51H4A.5 aman-1 H04D03.6 irld-13 ZK643.2 cest-2.1 srh-8 mrt-2 srg-21 mak-1 nssp-80 Y5F2A.4 taf-2 yju-2 W08G11.1 T07A9.14 Y106G6E.4 nas-27 Y105C5B.15 F40F12.3 R07B7.2 cil-7 str-153 clc-32
aco-1 zyg-9 hum-10 Y51H4A.8 C14A11.2 T14B4.8 C56C10.9 inx-14 lab-1 unc-2 Y73B3A.11 sri-18 ech-4 cat-2 B0261.6 anoh-2 T13H5.1 C30E1.7 rpl-35A clec-95 Y116F11B.2 F55A11.4 slc-17.8 nstp-5 R12B2.2
R02F11.10 ZK105.1 M03A1.3 Y65B4A.2 Y49A3A.3 srd-66 rbm-25 F58G1.9 pqn-54 twk-1 Y67D8C.2 T07D3.2 fipr-10 dapk-1 sue-1 ppk-1 Y53H1B.2 F26F12.8 dhhc-12 fbxb-39 egl-4 R09E10.5 Y54G2A.16 pqn-27 swsn-4
W04G3.7 F52H3.6 F30F8.10 fbxb-71 C16D9.6 ZK1240.9 Y39B6A.30 T19H12.12 C52B11.5 lgc-26 K08F9.4 C03F11.4 dhs-4 F48C1.9 dyb-1 tsp-1 ddr-2 T08D2.6 F15D4.6 oac-54 F35F10.7 T24B8.3 K08D10.14 T24H10.1 sek-1
sra-9 B0310.2 rpac-40 Y62F5A.9 C05E4.12 sel-12 F57G9.3 nlp-63 F22G12.3 rde-11 mtch-1 fbxb-35 C01A2.6 snf-8 T21G5.1 srt-61 ZK154.1 col-110 C01H6.4 M03E7.3 somi-1 ath-1 Y18D10A.11 lips-16 txt-11
fubl-4 mam-1 C07B5.6 C14E2.4 math-23 nhr-146 F42E11.3 Y110A2AL.2 kel-20 C28D4.4 F25H8.2 ftn-1 srz-10 yif-1 exc-15 nssp-87 R193.1 R04B5.6 acaa-2 dpff-1 aat-1 F55B11.3 gtf-2H3 srw-9 Y73F8A.22
tbx-8 sptl-1 F28G4.2 F54C9.9 lmp-2 tag-273 K05F6.12 F56D2.2 glb-5 C26D10.4 ZC374.2 exp-2 nlp-10 dnj-12 upb-1 F02H6.2 src-2 Y69A2AR.22 T06H11.5 nipi-4 srh-72 srt-72 ant-1.2 prpf-4 sre-27
